Organism: Homo sapiens
Source: IntOGen compendium of mutational cancer drivers

Drivers (48):
- PTPN11 (protein tyrosine phosphatase non-receptor type 11): activating, (3% of 99 samples, CPTAC_WXS_GBM_2020); (3% of 391 samples, TCGA_WXS_GBM)
- RUNX1 (RUNX family transcription factor 1): activating, (4% of 99 samples, CPTAC_WXS_GBM_2020)
- DCAF12L2 (DDB1 and CUL4 associated factor 12 like 2): activating, (3% of 391 samples, TCGA_WXS_GBM)
- BCOR (BCL6 corepressor): loss of function, (3% of 391 samples, TCGA_WXS_GBM)
- LRP1B (LDL receptor related protein 1B): loss of function, (6% of 99 samples, CPTAC_WXS_GBM_2020); (4% of 78 samples, ICGC_WXS_GBM_GBM_CN_2019)
- ZEB1 (zinc finger E-box binding homeobox 1): activating, (2% of 99 samples, CPTAC_WXS_GBM_2020)
- ATRX (ATRX chromatin remodeler): loss of function, (6% of 99 samples, CPTAC_WXS_GBM_2020); (8% of 78 samples, ICGC_WXS_GBM_GBM_CN_2019); 2 more
- NVL (nuclear VCP like): activating, (3% of 99 samples, CPTAC_WXS_GBM_2020)
- TET1 (tet methylcytosine dioxygenase 1): activating, (2% of 391 samples, TCGA_WXS_GBM)
- AR (androgen receptor): loss of function, (3% of 99 samples, CPTAC_WXS_GBM_2020)
- EWSR1 (EWS RNA binding protein 1): loss of function, (3% of 78 samples, ICGC_WXS_GBM_GBM_CN_2019)
- EGFR (epidermal growth factor receptor): activating, (15% of 99 samples, CPTAC_WXS_GBM_2020); (6% of 78 samples, ICGC_WXS_GBM_GBM_CN_2019); 2 more
- LZTR1 (leucine zipper like post translational regulator 1): loss of function, (4% of 391 samples, TCGA_WXS_GBM)
- COL1A1 (collagen type I alpha 1 chain): loss of function, (3% of 78 samples, ICGC_WXS_GBM_GBM_CN_2019)
- ACSM3 (acyl-CoA synthetase medium chain family member 3): activating, (6% of 99 samples, CPTAC_WXS_GBM_2020)
- RAD50 (RAD50 double strand break repair protein): activating, (4% of 99 samples, CPTAC_WXS_GBM_2020)
- CSMD3 (CUB and Sushi multiple domains 3): activating, (8% of 99 samples, CPTAC_WXS_GBM_2020)
- IDH1 (isocitrate dehydrogenase (NADP(+)) 1): activating, (8% of 99 samples, CPTAC_WXS_GBM_2020); (38% of 78 samples, ICGC_WXS_GBM_GBM_CN_2019); 2 more
- CDKN2A (cyclin dependent kinase inhibitor 2A): loss of function, (1% of 391 samples, TCGA_WXS_GBM)
- PDGFRA (platelet derived growth factor receptor alpha): activating, (4% of 78 samples, ICGC_WXS_GBM_GBM_CN_2019)
- QKI (QKI, KH domain containing RNA binding): activating, (1% of 391 samples, TCGA_WXS_GBM)
- TCF12 (transcription factor 12): loss of function, (1% of 391 samples, TCGA_WXS_GBM)
- FGFR1 (fibroblast growth factor receptor 1): loss of function, (1% of 391 samples, TCGA_WXS_GBM)
- TP53 (tumor protein p53): activating, (25% of 99 samples, CPTAC_WXS_GBM_2020); (23% of 39 samples, PCAWG_WGS_CNS_GBM) | loss of function, (14% of 78 samples, ICGC_WXS_GBM_GBM_CN_2019); (28% of 391 samples, TCGA_WXS_GBM)
- PIK3CA (phosphatidylinositol-4,5-bisphosphate 3-kinase catalytic subunit alpha): activating, (10% of 99 samples, CPTAC_WXS_GBM_2020); (10% of 39 samples, PCAWG_WGS_CNS_GBM); 1 more
- NRAS (NRAS proto-oncogene, GTPase): activating, (1% of 391 samples, TCGA_WXS_GBM)
- PIK3CB (phosphatidylinositol-4,5-bisphosphate 3-kinase catalytic subunit beta): activating, (4% of 78 samples, ICGC_WXS_GBM_GBM_CN_2019); (1% of 391 samples, TCGA_WXS_GBM)
- MYCN (MYCN proto-oncogene, bHLH transcription factor): activating, (3% of 78 samples, ICGC_WXS_GBM_GBM_CN_2019)
- RPL5 (ribosomal protein L5): loss of function, (3% of 99 samples, CPTAC_WXS_GBM_2020)
- NF1 (neurofibromin 1): loss of function, (13% of 99 samples, CPTAC_WXS_GBM_2020); (9% of 391 samples, TCGA_WXS_GBM) | activating, (8% of 39 samples, PCAWG_WGS_CNS_GBM)
- MAP3K1 (mitogen-activated protein kinase kinase kinase 1): activating, (2% of 391 samples, TCGA_WXS_GBM)
- MED12 (mediator complex subunit 12): loss of function, (5% of 39 samples, PCAWG_WGS_CNS_GBM)
- UBXN11 (UBX domain protein 11): activating, (6% of 78 samples, ICGC_WXS_GBM_GBM_CN_2019)
- KNL1 (kinetochore scaffold 1): loss of function, (4% of 99 samples, CPTAC_WXS_GBM_2020)
- KMT2D (lysine methyltransferase 2D): loss of function, (4% of 78 samples, ICGC_WXS_GBM_GBM_CN_2019)
- PIK3R1 (phosphoinositide-3-kinase regulatory subunit 1): loss of function, (8% of 391 samples, TCGA_WXS_GBM)
- PTEN (phosphatase and tensin homolog): loss of function, (26% of 99 samples, CPTAC_WXS_GBM_2020); (13% of 39 samples, PCAWG_WGS_CNS_GBM); 1 more | activating, (4% of 78 samples, ICGC_WXS_GBM_GBM_CN_2019)
- RB1 (RB transcriptional corepressor 1): loss of function, (5% of 99 samples, CPTAC_WXS_GBM_2020); (8% of 39 samples, PCAWG_WGS_CNS_GBM); 1 more
- STAG2 (STAG2 cohesin complex component): loss of function, (3% of 391 samples, TCGA_WXS_GBM)
- TAL2 (TAL bHLH transcription factor 2): activating, (2% of 99 samples, CPTAC_WXS_GBM_2020)
- BRAF (B-Raf proto-oncogene, serine/threonine kinase): activating, (6% of 99 samples, CPTAC_WXS_GBM_2020); (4% of 78 samples, ICGC_WXS_GBM_GBM_CN_2019); 1 more
- FGFR4 (fibroblast growth factor receptor 4): loss of function, (5% of 39 samples, PCAWG_WGS_CNS_GBM); (1% of 391 samples, TCGA_WXS_GBM)
- ARID1A (AT-rich interaction domain 1A): loss of function, (4% of 78 samples, ICGC_WXS_GBM_GBM_CN_2019)
- PCM1 (pericentriolar material 1): loss of function, (1% of 391 samples, TCGA_WXS_GBM)
- AXIN1 (axin 1): loss of function, (1% of 391 samples, TCGA_WXS_GBM)
- FAT4 (FAT atypical cadherin 4): loss of function, (4% of 78 samples, ICGC_WXS_GBM_GBM_CN_2019); (4% of 391 samples, TCGA_WXS_GBM)
- RNF213 (ring finger protein 213): activating, (2% of 391 samples, TCGA_WXS_GBM)
- BCL11B (BCL11 transcription factor B): activating, (1% of 391 samples, TCGA_WXS_GBM)

Gene list: Driver genes in GBM
Parent terms: is a Cancer driver genes, all tumour types
